Organism: Rattus norvegicus
Source: miEAA, GO Annotations indirect mature

microRNAs (10):
- rno-miR-292-5p
- rno-miR-30a-5p
- rno-miR-1-3p
- rno-miR-181a-5p
- rno-miR-146a-5p
- rno-miR-133a-3p
- rno-miR-30e-5p
- rno-miR-181d-3p
- rno-miR-21-5p
- rno-miR-128-3p

microRNA set: somatodendritic compartment (GO:0036477)
